Structure: embryonic dorsal procephalic subperineural glial cell
Species: Drosophila melanogaster
Database: Alliance of Genome Resources curated wild-type expression
Description: Glial cell of the embryo that arises at the dorsoposterior edge of the protocerebrum (Hartenstein et al., 1998). At early stage 12 there are 2-3 cells, and this number increases to 5-6 (Hartenstein et al., 1998). Until stage 15, cells of this cluster stay together in a wedge-shaped formation, but later spread out to cover the dorso-posterior surface of the supraesophageal ganglion (Hartenstein et al., 1998). Most of these cells become larval surface glia, but some may become cell body glia (Hartenstein et al., 1998; Hartenstein et al., 2011).
Identifier: FBbt:00001245
Synonyms: DPSG cell
Parent terms: is a CNS glial cell; is a embryonic glial cell; part of embryonic brain

Genes expressed here (1):
- so (sine oculis): (dorsal closure stage, in situ reporter) PMID:18089014; (embryonic stage 13, in situ reporter) PMID:18089014; 4 more
